Organism: Homo sapiens
Source: Rat Genome Database disease ontology annotations
Evidence codes: IAGP association of genotype and phenotype

Genes annotated directly (1):
- ELOVL5 (ELOVL fatty acid elongase 5): IAGP from ClinVar; IAGP from OMIM; IAGP from ClinVar PMID:25065913; 2 more

Disease: spinocerebellar ataxia 38
An autosomal dominant cerebellar ataxia that is characterized by slowly progressive ataxia and nystagmus, presenting in mid-adulthood, and has material basis in mutation to the ELOVL5 gene.
Identifier: DOID:0050985
Synonyms: ELOVL5-RELATED CONDITION; SCA38; spinocerebellar ataxia type 38
Parent terms: is a autosomal dominant cerebellar ataxia
